Organism: Homo sapiens
Source: Enrichr library Rummagene transcription factors
Set type: gene sets mined from supplementary tables of open-access papers
Resource: https://rummagene.com/

Genes (34):
- HYDIN (HYDIN axonemal central pair apparatus protein)
- CNTNAP2 (contactin associated protein 2)
- KMT2D (lysine methyltransferase 2D)
- FBXO34 (F-box protein 34)
- PPM1E (protein phosphatase, Mg2+/Mn2+ dependent 1E)
- TRPM7 (transient receptor potential cation channel subfamily M member 7)
- EEF2 (eukaryotic translation elongation factor 2)
- DST (dystonin)
- CCPG1 (cell cycle progression 1)
- KDM1A (lysine demethylase 1A)
- CKAP2 (cytoskeleton associated protein 2)
- AP2M1 (adaptor related protein complex 2 subunit mu 1)
- MUC5B (mucin 5B, oligomeric mucus/gel-forming)
- TTN (titin)
- FSIP2 (fibrous sheath interacting protein 2)
- CTTNBP2 (cortactin binding protein 2)
- ALMS1 (ALMS1 centrosome and basal body associated protein)
- LRRIQ1 (leucine rich repeats and IQ motif containing 1)
- ADAM30 (ADAM metallopeptidase domain 30)
- HMCN2 (hemicentin 2)
- MKI67 (marker of proliferation Ki-67)
- OR13D1 (olfactory receptor family 13 subfamily D member 1)
- STT3A (STT3 oligosaccharyltransferase complex catalytic subunit A)
- SAFB (scaffold attachment factor B)
- ADCY1 (adenylate cyclase 1)
- DNAH8 (dynein axonemal heavy chain 8)
- DNAH7 (dynein axonemal heavy chain 7)
- BDP1 (BDP1 general transcription factor IIIB subunit)
- NEB (nebulin)
- VPS52 (VPS52 subunit of GARP complex)
- UBQLN3 (ubiquilin 3)
- DNAH12 (dynein axonemal heavy chain 12)
- HSPG2 (heparan sulfate proteoglycan 2)
- HNRNPF (heterogeneous nuclear ribonucleoprotein F)

Gene list: PMC10300023-41598 2023 37266 MOESM1 ESM.pdf-5-ZNF398 ZNF398
Study: PMC10300023
